Organism: Homo sapiens
Source: HGNC gene groups

Members (11):
TLR12P, TLR10, TLR7, TLR2, TLR3, TLR1, TLR9, TLR6, TLR5, TLR8, TLR4

Gene group: Toll like receptors (TLR)
Toll-like receptors (TLRs) are a class of proteins that play a key role in the innate immune system. They are single, membrane-spanning, non-catalytic receptors usually expressed in sentinel cells such as macrophages and dendritic cells, that recognize structurally conserved molecules derived from microbes. Once these microbes have breached physical barriers such as the skin or intestinal tract mucosa, they are recognized by TLRs, which activate immune cell responses. The TLRs include TLR1, TLR2, TLR3, TLR4, TLR5, TLR6, TLR7, TLR8, TLR9, TLR10, TLR11, TLR12, and TLR13, though the latter 3 are not found in human. They received their name from their similarity to the protein coded by the toll gene identified in Drosophila in 1985 by Christiane Nüsslein-Volhard. The researchers were so surprised that they spontaneously shouted out in German, ' Das ist ja toll! ' which translates as 'That's great!'
Identifier: HGNC group 948
Parent terms: subgroup of TIR domain containing
